Organism: Homo sapiens
Source: miEAA, miRTarBase mature

microRNAs (12):
hsa-miR-106b-5p, hsa-miR-142-3p, hsa-miR-17-5p, hsa-miR-188-3p, hsa-miR-196a-5p, hsa-miR-19a-3p, hsa-miR-19b-3p, hsa-miR-20a-5p, hsa-miR-20b-5p, hsa-miR-519d-3p, hsa-miR-92a-3p, hsa-miR-93-5p

microRNA set: ATG16L1
